Organism: Homo sapiens
Source: Harmonizome dataset Pathway Commons Protein-Protein Interactions
Set type: interacting protein
Association: protein-protein associations from low-throughput or high-throughput protein-protein interaction data
Measurement: association by data aggregation

Genes (711):
AAK1, AAMP, ACADM, ACAT1, ACOX1, ACP2, ACTA2, ACTB, ACTBL2, ACTN1, ADNP, ADNP2, AGO1, AGO2, AHCY, AHNAK, AHSA1, AIFM1, ALB, ALDH2, ALDH3A2, ALDH9A1, ALDOC, ALYREF, AMOT,
AMPD1, ANK2, ANKFY1, ANXA1, ANXA2, ANXA4, ANXA7, APOBEC3B, APPL1, ARF1, ARG1, ASB15, ASB3, ATG16L1, ATG3, ATG4B, ATG7, ATP5F1A, ATP5F1B, ATP5F1C, ATP5MG, ATP5PO, ATP6V1G2, AZGP1, BAIAP2L1,
BARD1, BCAT1, BCKDHA, BCL2L2-PABPN1, BECN1, BRIX1, BUB3, C18orf32, C1QBP, C2orf69, CAD, CALML5, CALR, CANX, CAPZB, CARM1, CAT, CBR3, CBX1, CBX3, CBX5, CCDC148, CCT2, CCT3, CCT4,
CCT6A, CCT7, CCT8, CDC5L, CDK4, CDSN, CEP170B, CFL1, CHAF1A, CHAF1B, CHAMP1, CHD3, CHD4, CHTOP, CIRBP, CKAP4, CKB, CLIC1, CLPB, CLTC, CLTCL1, COPS5, COXFA4, CPNE7, CPSF6,
CRKL, CSTA, CSTB, CTPS1, CTSA, CTSD, CUL1, CUL2, CUL3, CUL4B, CUL5, CYP2C8, CYP4Z2P, DAP3, DAZAP1, DCD, DCUN1D1, DDB1, DDOST, DDX1, DDX17, DDX21, DDX24, DDX27, DDX3X,
DDX5, DFFA, DGAT2L7P, DHX15, DHX30, DHX36, DHX9, DLAT, DLD, DLST, DNAJA1, DNAJB1, DNAJC10, DOK1, DOK7, DPF2, DSC2, DSG1, DSG4, DSP, DTNA, DUT, DYNC1LI1, EBNA1BP2, ECH1,
EEF1A1, EEF1A2, EEF1B2, EEF1G, EEF2, EFTUD2, EIF2AK2, EIF3B, EIF4A1, EIF5A, EIF5A2, EIF5B, ELAVL1, ENO1, ENO2, EPDR1, EPPK1, EPRS1, ERP44, EWSR1, EXOSC3, EXOSC9, EZR, F7, FAM91A1,
FANCI, FASN, FAT1, FAU, FLCN, FLG2, FLNA, FLNB, FLNC, FMN1, FNIP1, FTO, FTSJ3, FUS, G3BP1, G3BP2, GABARAP, GABARAPL1, GABARAPL2, GAPDH, GARS1, GART, GFAP, GFPT1, GLO1,
GM2A, GPC6, GPI, GRWD1, GSN, GSTP1, GTF2I, GTF3C3, GTPBP4, GUCY2F, GYG1, GYG2, GYS1, H1-10, H1-2, H2AC4, H2AC7, H2AZ2, H2BC13, H2BC21, H2BC3, H2BC7, H3-4, H4C6, HACD3,
HADHA, HADHB, HNRNPA0, HNRNPA1, HNRNPA2B1, HNRNPA3, HNRNPAB, HNRNPC, HNRNPD, HNRNPDL, HNRNPF, HNRNPH1, HNRNPH2, HNRNPH3, HNRNPK, HNRNPL, HNRNPM, HNRNPR, HNRNPU, HNRNPUL1, HPRT1, HSD17B10, HSD17B4, HSP90AA1, HSP90AA2P,
HSP90AB1, HSP90B1, HSPA1B, HSPA1L, HSPA4, HSPA4L, HSPA5, HSPA6, HSPA7, HSPA8, HSPA9, HSPB1, HSPD1, HSPE1, HSPH1, HYOU1, IGF2BP1, IGF2BP3, IGHG2, IGHM, IGKV1-5, IL36RN, ILF2, ILF3, IMPDH2,
INTS1, IPO5, IQGAP2, IRGQ, JPH1, JUP, KARS1, KBTBD6, KCTD12, KEAP1, KHSRP, KPNA3, KPNA4, KRI1, KRT1, KRT10, KRT13, KRT14, KRT16, KRT17, KRT2, KRT24, KRT3, KRT31, KRT33B,
KRT35, KRT4, KRT5, KRT6A, KRT6B, KRT6C, KRT71, KRT75, KRT76, KRT77, KRT78, KRT80, KRT82, KRT85, KRT9, KYAT3, LANCL1, LARP1, LDHA, LETM2, LGALS3BP, LGALS7B, LGMN, LGR4, LIN7A,
LMNA, LRRC15, LSM2, LUC7L2, LYAR, MAP1B, MAP1S, MAP3K15, MAP3K5, MAP3K6, MARS1, MAST3, MATR3, MCCC2, MCM3, MCM5, MDH2, MIF, MLF2, MOV10, MPP2, MTHFD1, MTPN, MYBBP1A, MYH9,
MYL6, NACA, NAP1L1, NAP1L4, NBR1, NCBP1, NCOA7, NEDD4, NEK9, NET1, NFKB1, NHLRC1, NIF3L1, NINL, NIPSNAP1, NIPSNAP2, NLN, NME1, NOC3L, NOM1, NOP2, NPM1, NSMAF, NUCLEOLIN, NUDT1,
NUDT21, NUP210, NUP214, NUP88, NXF1, P4HB, PABPC1, PABPC4, PABPN1, PACS1, PAEP, PAICS, PAIP2, PARS2, PCBD1, PCBP1, PCBP2, PCMT1, PDCD6, PDIA3, PDIA6, PDXK, PEBP1, PFN1, PFN2,
PGAM2, PGK1, PHB1, PHB2, PHGDH, PIK3C3, PIK3CG, PIK3R4, PIP, PKM, PKP1, PLEC, PLOD1, PLOD3, PLRG1, PLS3, POF1B, POGZ, POLR2A, POLR2E, PPIA, PPP1CC, PPP2CA, PPP2R1A, PPP2R2B,
PPP3CB, PRDX1, PRDX2, PRDX3, PRDX4, PRDX6, PRH2, PRKAA1, PRKAA2, PRKAB1, PRKAB2, PRKACA, PRKAG1, PRKAG2, PRKCI, PRKDC, PRMT1, PRMT5, PRPF19, PRPF38B, PRPF39, PRPF6, PRPH, PRRC2C, PSMA6,
PSMB1, PSMB2, PSMB5, PSMC3, PSPC1, PTBP1, PTPRA, PUF60, PURA, PURB, PUS1, PWP1, PYGL, QPCT, RAB11FIP5, RAB15, RAB1A, RAB33B, RAB39A, RAB7A, RAE1, RANBP2, RANBP6, RASSF5, RB1CC1,
RBBP4, RBBP6, RBM14, RBM28, RBM34, RBM39, RBM4B, RBMXL2, RCBTB1, RCC2, RCN2, RDX, RFC1, RFC2, RFC4, RO60, RPF2, RPL10, RPL10A, RPL10L, RPL11, RPL12, RPL13, RPL13A, RPL14,
RPL15, RPL18, RPL19, RPL21, RPL22, RPL23, RPL23A, RPL24, RPL27, RPL28, RPL3, RPL30, RPL31, RPL34, RPL35A, RPL36, RPL36AL, RPL4, RPL5, RPL6, RPL7, RPL7A, RPL8, RPLP0, RPLP1,
RPLP2, RPN1, RPS10, RPS11, RPS13, RPS14, RPS15A, RPS16, RPS17, RPS18, RPS19, RPS2, RPS20, RPS23, RPS24, RPS25, RPS27L, RPS3, RPS4X, RPS5, RPS6, RPS7, RPS8, RPS9, RPTN,
RRP1, RSL1D1, RTCB, RTRAF, RUBCN, RUBCNL, RUVBL2, S100A11, S100A16, S100A8, S100A9, SAMHD1, SDHA, SDHB, SEC23A, SEC23B, SEC24A, SEC24B, SEC24C, SERBP1, SERPINB13, SERPINB2, SERPINB3, SERPINB4, SERPINE2,
SERPINH1, SF3B3, SF3B4, SFN, SFPQ, SH3GLB1, SH3GLB2, SH3PXD2A, SIRT7, SLC25A3, SLC25A5, SMAD3, SMARCA4, SMARCB1, SMARCC1, SMARCC2, SMC1A, SNRNP200, SNRNP27, SNRNP70, SNRPA, SNRPB, SNRPC, SNRPD1, SNRPD2,
SNRPD3, SNRPE, SNRPF, SNRPG, SP100, SPTAN1, SPTBN1, SQSTM1, SRP14, SRRT, SRSF1, SRSF10, SRSF11, SRSF2, SRSF3, SRSF4, SRSF5, SRSF7, SRY, SSB, SSBP1, SSH1, SSR4, STBD1, STIM1,
STIM2, STIP1, STK3, STK4, STRAP, STRBP, SUPT16H, SYNCRIP, TAF1, TAF15, TAGLN2, TARDBP, TBC1D2B, TCOF1, TCP1, TENM3, TEX10, TF, TFG, TGFBRAP1, TGM1, TGM3, THOC6, TIA1, TIAL1,
TIMM50, TKFC, TMC1, TMED10, TMEM109, TMEM160, TNRC6B, TOP1, TRA2A, TRAP1, TRIM21, TRIM28, TRIM45, TSLIG3A, TSR2, TTBK2, TUBA1C, TUBA4A, TUBAL3, TUBB, TUBB1, TUBB4B, TUFM, TUT4, TXN,
U2AF1, U2AF2, U2SURP, UBA5, UBA52, UBC, ULK1, UNC80, UVRAG, VDAC2, VIM, VPS18, VPS25, VPS33A, VSIG8, VTN, WBP2, WDR11, WDR45B, WDR5, WDR62, WDR77, XRCC5, XRCC6, XRN2,
YAE1, YBX1, YBX3, YTHDC2, YWHAB, YWHAE, YWHAZ, ZBED4, ZNF638, ZNF768, ZNRD2

Gene list: AGL
amylo-alpha-1, 6-glucosidase, 4-alpha-glucanotransferase. This gene encodes the glycogen debrancher enzyme which is involved in glycogen degradation. This enzyme has two independent catalytic activities which occur at different sites on the protein: a 4-alpha-glucotransferase activity and a amylo-1,6-glucosidase activity. Mutations in this gene are associated with glycogen storage disease although a wide range of enzymatic and clinical variability occurs which may be due to tissue-specific alternative splicing. Alternatively spliced transcripts encoding different isoforms have been described. [provided by RefSeq, Jul 2008] (NCBI Entrez Gene Database, 178)
Link: http://www.ncbi.nlm.nih.gov/gene/178
